GO term: negative regulation of megakaryocyte differentiation
Species: Mus musculus
Database: Gene Ontology annotations
Description: Any process that stops, prevents, or reduces the frequency, rate or extent of megakaryocyte differentiation.
Identifier: GO:0045653
Synonyms: down regulation of megakaryocyte differentiation; down-regulation of megakaryocyte differentiation; downregulation of megakaryocyte differentiation
Parent terms: is a negative regulation of myeloid cell differentiation; is a regulation of megakaryocyte differentiation
Regulates: negatively regulates megakaryocyte differentiation
Aspect: biological process
Evidence codes: IEA electronic annotation; IMP mutant phenotype; ISO sequence orthology; ISS sequence or structural similarity

Genes annotated directly (5):
- Myb (Myb proto-oncogene, transcription factor): involved in, IEA; ISO
- Pf4 (platelet factor 4): involved in, ISS
- Gabpa (GA repeat binding protein, alpha): acts upstream of or within, IMP PMID:16757682
- Prmt1 (protein arginine N-methyltransferase 1): involved in, ISS; ISO
- Cib1 (calcium and integrin binding 1): involved in, IMP PMID:22128142
